Organism: Homo sapiens
Source: miEAA, GO Annotations indirect mature

microRNAs (2):
hsa-miR-335-5p hsa-miR-92a-3p

microRNA set: regulation of programmed necrotic cell death (GO:0062098)
